FlhDC iModulon
Escherichia coli K-12 MG1655, iModulonDB, dataset precise278

Regulator: FlhDC
Function: Flagella assembly
Category: Structural Components
Overlap with the known regulon: precision 93%, recall 49%
Method: independent component analysis of an RNA expression compendium
Expression variance explained: 0.33%

Member genes:
- ymdA (b1044): uncharacterized protein YmdA
- flgN (b1070): flagellar biosynthesis protein FlgN [Cell motility]
- flgM (b1071): anti-sigma factor for FliA (sigma(28)) [Cell motility]
- flgA (b1072): flagellar basal body P-ring formation protein FlgA [Cell motility]
- flgB (b1073): flagellar basal-body rod protein FlgB [Cell motility]
- flgC (b1074): flagellar basal-body rod protein FlgC [Cell motility]
- flgD (b1075): flagellar biosynthesis, initiation of hook assembly [Cell motility]
- flgE (b1076): flagellar hook protein FlgE [Cell motility]
- flgF (b1077): flagellar basal-body rod protein FlgF [Cell motility]
- flgG (b1078): flagellar basal-body rod protein FlgG [Cell motility]
- flgH (b1079): flagellar L-ring protein [Cell motility]
- flgI (b1080): flagellar P-ring protein [Cell motility]
- flgJ (b1081): putative peptidoglycan hydrolase FlgJ [Cell wall/membrane/envelope biogenesis]
- flgK (b1082): flagellar hook-filament junction protein 1 [Cell motility]
- flgL (b1083): flagellar hook-filament junction protein 2 [Cell motility]
- flhE (b1878): flagellar protein [Cell motility]
- flhA (b1879): flagellar biosynthesis protein FlhA [Cell motility]
- flhB (b1880): flagellar biosynthesis protein FlhB [Cell motility]
- flhC (b1891): DNA-binding transcriptional dual regulator FlhC [Transcription]
- flhD (b1892): DNA-binding transcriptional dual regulator FlhD [Transcription]
- yecR (b1904): lipoprotein YecR [Function unknown]
- fliZ (b1921): DNA-binding transcriptional regulator FliZ [Transcription]
- fliA (b1922): RNA polymerase, sigma 28 (sigma F) factor [Transcription]
- fliD (b1924): flagellar filament capping protein [Cell motility]
- fliS (b1925): flagellar biosynthesis protein FliS [Cell motility]
- fliT (b1926): flagellar biosynthesis protein FliT [Transcription]
- fliE (b1937): flagellar basal-body protein FliE [Cell motility]
- fliF (b1938): flagellar basal-body MS-ring and collar protein [Cell motility]
- fliG (b1939): flagellar motor switch protein FliG [Cell motility]
- fliH (b1940): flagellar biosynthesis protein FliH [Cell motility]
- fliI (b1941): flagellum-specific ATP synthase FliI [Cell motility]
- fliJ (b1942): flagellar biosynthesis protein FliJ [Cell motility]
- fliK (b1943): flagellar hook-length control protein [Cell motility]
- fliL (b1944): flagellar protein FliL [Cell motility]
- fliM (b1945): flagellar motor switch protein FliM [Cell motility]
- fliN (b1946): flagellar motor switch protein FliN [Cell motility]
- fliO (b1947): flagellar biosynthesis protein FliO [Cell motility]
- fliP (b1948): flagellar biosynthesis protein FliP [Cell motility]
- fliQ (b1949): flagellar biosynthesis protein FliQ [Cell motility]
- fliR (b1950): flagellar biosynthesis protein FliR [Cell motility]
- pdeH (b3525): c-di-GMP phosphodiesterase PdeH [Signal transduction mechanisms]
